GO term: arginine metabolic process
Species: Saccharomyces cerevisiae S288C
Database: Gene Ontology annotations
Description: The chemical reactions and pathways involving arginine, 2-amino-5-(carbamimidamido)pentanoic acid.
Identifier: GO:0006525
Synonyms: arginine metabolism
Parent terms: is a amino acid metabolic process; is a carboxylic acid metabolic process
Child terms with annotated genes: L-arginine biosynthetic process (11); L-arginine catabolic process (5)
Aspect: biological process
Evidence codes: IBA biological aspect of ancestor; IEA electronic annotation

Genes annotated directly (2):
- ARG8 (acetylornithine transaminase): involved in, IEA
- CAR1 (arginase): involved in, IEA; IBA

Further genes annotated to more specific terms (14):
PUT2, PRO3, CAR2, CPA1, RPN11, PUT1, ARG3, ARG2, ORT1, ARG4, ARG56, ARG1, ARG7, CPA2
